Organism: Caenorhabditis elegans
Source: WormBase anatomy annotations

Genes expressed here (1):
- lin-12 (lin-12/Notch intracellular domain): WBPaper00002277

Structure: Z1.ppaa
Post-embryonic cell of pedigree Z1.ppaa.
Identifier: WBbt:0007629
Parent terms: is a post-embryonic cell
